# GW572738X

Organism: Homo sapiens
Source: Probes & Drugs

Targets (4):
- AKT2 (AKT serine/threonine kinase 2): inhibitor; biochemical pActivity 5.63
- CDK6 (cyclin dependent kinase 6): inhibitor; biochemical pActivity 5.66
- MAPK10 (mitogen-activated protein kinase 10): biochemical pActivity 6.4
- MAPKAPK2 (MAPK activated protein kinase 2): inhibitor; biochemical pActivity 5.84
